Organism: Sus scrofa
Source: Gene Ontology annotations
Aspect: cellular component
Evidence codes: IEA electronic annotation

Genes annotated directly (1):
- SERPINA5 (serpin family A member 5): part of, IEA

GO term: protein C inhibitor-PLAU complex
A heterodimeric protein complex that contains protein C inhibitor (SERPINA5) and urokinase-type plasminogen activator (PLAU); formation of the complex inhibits the serine protease activity of urokinase-type plasminogen activator.
Identifier: GO:0036027
Synonyms: PCI-PLAU complex; plasma serine protease inhibitor-PLAU complex; protein C inhibitor-U-plasminogen activator complex; protein C inhibitor-uPA complex; protein C inhibitor-urokinase-type plasminogen activator complex; serpin A5-PLAU complex
Parent terms: is a serine protease inhibitor complex
